Relations of Homo sapiens NUP155 in MSigDB transcription factor motif sets, through Pathway Commons

NUP155 has its expression controlled by BACH2; CEBPA; CREB1; ELK1; GABPA; GABPB2; TFDP1.